Organism: Rattus norvegicus
Source: Gene Ontology annotations
Aspect: biological process
Evidence codes: IDA direct assay

Genes annotated directly (1):
- Reg1a (regenerating family member 1 alpha): involved in, IDA PMID:9788538

GO term: positive regulation of acinar cell proliferation
Any process that activates or increases the frequency, rate or extent of acinar cell proliferation.
Identifier: GO:1904699
Synonyms: positive regulation of acinic cell proliferation; positive regulation of acinous cell proliferation; up regulation of acinar cell proliferation; up regulation of acinic cell proliferation; up regulation of acinous cell proliferation; up-regulation of acinar cell proliferation
Parent terms: is a positive regulation of epithelial cell proliferation; is a regulation of acinar cell proliferation
Regulates: positively regulates acinar cell proliferation
